# formate C-acetyltransferase activity

Organism: Escherichia coli K-12
Source: Gene Ontology annotations
Aspect: molecular function
Evidence codes: EXP inferred from experiment; IBA biological aspect of ancestor; IDA direct assay; IEA electronic annotation

Catalysis of the reaction: acetyl-CoA + formate = CoA + pyruvate.

Genes annotated directly (3):
- grcA (stress-induced alternate pyruvate formate-lyase subunit): enables, EXP PMID:11444864
- pflB (pyruvate formate-lyase): enables, IDA PMID:4615902; IEA; IBA
- tdcE (2-oxobutanoate formate-lyase/pyruvate formate-lyase 4): enables, EXP PMID:9484901; IEA; IBA

Identifier: GO:0008861
Synonyms: PFL
Parent terms: is a C-acetyltransferase activity
